PTPRB
Homo sapiens, Harmonizome dataset MSigDB Cancer Gene Co-expression Modules

protein tyrosine phosphatase, receptor type, B. The protein encoded by this gene is a member of the protein tyrosine phosphatase (PTP) family. PTPs are known to be signaling molecules that regulate a variety of cellular processes including cell growth, differentiation, mitotic cycle, and oncogenic transformation. This PTP contains an extracellular domain, a single transmembrane segment and one intracytoplasmic catalytic domain, thus belongs to receptor type PTP. The extracellular region of this PTP is composed of multiple fibronectin type_III repeats, which was shown to interact with neuronal receptor and cell adhesion molecules, such as contactin and tenascin C. This protein was also found to interact with sodium channels, and thus may regulate sodium channels by altering tyrosine phosphorylation status. The functions of the interaction partners of this protein implicate the roles of this PTP in cell adhesion, neurite growth, and neuronal differentiation. Alternate transcript variants encoding different isoforms have been found for this gene. [provided by RefSeq, May 2011] (NCBI Entrez Gene Database, 5787)

Link: http://www.broadinstitute.org/gsea/msigdb/cards/MORF_PTPRB
Set type: co-expressed gene
Association: gene-gene associations by co-expression of genes across collections of microarray samples
Measurement: gene expression by microarray or RNA-seq

Genes (257):
ABCB1 ABCB10 ABCC8 ABO ADAM20 ADAM22 ADAMTSL3 ADGRL2 AMMECR1 AMOT AOC4P APOBEC1 AQP7 ARL3 ATF2 ATP4B ATP8B1 ATXN3 B4GALT6 BCL2L11 BICD1 BMP10 BRINP3 BRWD1 C1orf216
CACNA2D1 CADM4 CALN1 CAMK4 CCL16 CCR3 CD8A CDC73 CDR1 CELA2B CEP162 CFH CHRNB4 CLCN3 CMKLR2 COL14A1 COL19A1 COL8A1 COLGALT2 COQ7 COX6A2 CPB2 CPEB3 CTRL CXCL5
CYP2C19 CYP2E1 DAZL DBT DDX52 DKFZP434C153 DMD DNAJC22 DRD1 EDIL3 ELAVL2 EPHB2 ERC1 ERCC4 EXOC4 EXOC6B EYA1 F2RL3 FAM110B FAM13A FAM153B FAS FBXL4 FGF18 FGF2
FGF9 FLRT2 FNTB FOSL1 FPR2 FRY FSHR FUT1 FZD5 GABRB2 GCA GCM1 GJB5 GLRA3 GNG4 GPLD1 GPR171 GPR18 GPR19 GRIK1 GUCY2C GUCY2F GYS2 H3C6 HCRTR2
HEPH HNF1A HOXD13 HRK HSD3B2 HSPA1L HTR1E IFNA1 IFNA10 IFNA2 IFNA8 IFNW1 IGKV7-3 IL11RA IL16 IL7 IPO9 ISL1 ITGA2 ITIH1 ITIH3 JADE3 JRKL KDR KLHL23
KLRC4 KNG1 KRR1 KRT2 KRT34 LDB3 LECT2 LGI1 LILRA1 LINC00588 LORICRIN MAGEA8 MAGEA9 MAP2 MAP3K1 MC5R MDM2 MEOX2 MLLT10 MSL3 MUC8 MYL3 MYT1 NDP NEB
NFAT5 NHEJ1 NIPA2 NPFF NR1I2 NR3C2 NRXN1 NTNG2 OCM OPLAH OR10H3 OR2B6 P2RY10 PART1 PAX6 PCM1 PDE10A PDE4D PDE6A PGM3 PHF10 PHLDB1 PHOX2B PIK3C2A PKP1
PLA2R1 PLPPR4 POLR1HASP POLR2K POLR3F POU6F1 POU6F2 PPM1E PPP2R5B PRIM2 PRKCA PRKG1 PSG1 PTPN20 PTPRB PVR R3HCC1L RAD51D RB1CC1 RGS7 RORB RPS6KA5 RREB1 RUFY3 RUNX2
RXRG RYR3 S100A5 SCN7A SERPINA4 SGCD SGPL1 SIM2 SIRPB1 SIX6 SLC15A1 SLC22A6 SLC26A4 SLC33A1 SLC4A8 SLC6A2 SMYD3 SPA17 SPAG11B SPATA2 SPRR2C ST8SIA1 STAC SULT4A1 SUPT3H
TANC2 TBX19 TBXT TENM4 TFDP2 THPO TLL1 TMEM26 TPD52 TPD52L1 TPO TRIM24 TSPAN2 TSSK2 TTN TTTY1 ULK2 VSTM4 WBP4 YLPM1 ZBTB14 ZBTB33 ZBTB40 ZNF132 ZNF134
ZNF141 ZNF157 ZNF202 ZNF266 ZNF33B ZP2 ZSCAN26
